Zymogenic chief cell, Stomach, Gastric Cancer
Mus musculus, CellMarker 2.0

Papers: Modelling hereditary diffuse gastric cancer initiation using transgenic mouse-derived gastric organoids and single-cell sequencing. The Journal of pathology 2021 (PMID 33797756)
Tissue: Stomach
Condition: Gastric Cancer

Marker genes (1):
- Atp4b (ATPase, H+/K+ exchanging, beta polypeptide): experiment (PMID 33797756)
